Organism: Homo sapiens
Source: Harmonizome dataset HPO Gene-Disease Associations
Set type: phenotype
Association: gene-phenotype associations by mapping disease genes to disease phenotypes
Measurement: association by data aggregation

Genes (130):
MAOA, FMR1, TCF12, RAI1, NLGN4X, CREBBP, MT-CO1, SOX3, KDM5C, ST3GAL3, DYM, HESX1, SEMA3E, NIPBL, PROKR2, GRIA3, SDHD, SLC6A8, MT-TQ, SLC9A6, TBL2, MT-TS2, GNAQ, MT-TH, DYRK1A,
MT-ND5, GTF2I, KLLN, MT-TS1, CTCF, SHANK3, HDAC4, SLC25A12, MECP2, LIMK1, TSC1, ARFGEF2, SNRPN, SOX2, NDN, WFS1, NAA10, ADSL, CLIP2, AKT1, SYN1, SYNGAP1, ARVCF, MT-TF, OTX2,
GTF2IRD1, NDP, SH2B1, MT-TL1, MEF2C, TWNK, NAGA, FTSJ1, FGFR1, GATM, PTEN, PIK3CA, CDKL5, IL1RAPL1, RAD21, ADNP, OPHN1, FOXG1, BAZ1B, PDE4D, NTNG1, GABRD, NEXMIF, MED12, DEPDC5,
DEAF1, DHCR7, ALMS1, ANKRD11, MT-ND1, SMC3, RFC2, TBX1, KCNT1, PRDM16, KCNAB2, HDAC8, GFM1, PAH, BCKDK, TMLHE, NHS, ATRX, MT-CO3, STS, SLC25A1, SMAD4, LHX1, EHMT1, MT-ND4,
ACOX1, SKI, SATB2, SIM1, ALDH5A1, UFD1, SDHB, CNTNAP2, ZBTB20, NALCN, HNF1B, MT-TW, SMC1A, DPYD, HIRA, COMT, MT-CO2, SLC35A3, ELN, CLP1, SDHC, MT-ND6, CHRNA7, GP1BB, CHD2,
MEIS2, TSC2, PIGL, SCN8A, CHD7

Gene list: autistic behavior
Link: http://compbio.charite.de/hpoweb/showterm?id=HP:0000729
